# Paroxysmal nocturnal dyspnea

Organism: Homo sapiens
Source: DisGeNET, all sources
Class: Disease or Syndrome

Score below 0.1, mostly text-mined (6):
- CRHR1 (corticotropin releasing hormone receptor 1)
- NR3C1 (nuclear receptor subfamily 3 group C member 1)
- KCNA1 (potassium voltage-gated channel subfamily A member 1)
- KCNJ11 (potassium inwardly rectifying channel subfamily J member 11)
- POMC (proopiomelanocortin)
- LINC02210-CRHR1 (LINC02210-CRHR1 readthrough)

UMLS: C1956415
